# nonphotosensitive trichothiodystrophy 5

Organism: Danio rerio
Source: Alliance of Genome Resources disease annotations
Evidence codes: IEA electronic annotation

A nonphotosensitive trichothiodystrophy characterized by sparse and brittle hair, facial dysmorphism, global developmental delays, growth deficiency, hypogonadism, and structural brain abnormalities that has material basis in hemizygous mutation in the RNF113A gene on chromosome Xq24.

Associated genes (1):
- rnf113a (ring finger protein 113A): implicated via orthology, IEA based on RNF113A (Hsa)

Identifier: DOID:0111868
Synonyms: RNF113A-RELATED CONDITION; TTD5
Parent terms: is a X-linked dominant disease; is a nonphotosensitive trichothiodystrophy
